Structure: rhabdomere R5
Species: Drosophila melanogaster
Database: Alliance of Genome Resources curated wild-type expression
Description: Any rhabdomere (FBbt:00004212) that is part of some photoreceptor cell R5 (FBbt:00004221).
Identifier: FBbt:00004222
Parent terms: is a rhabdomere of eye photoreceptor cell; part of photoreceptor cell R5

Genes expressed here (2):
- crb (crumbs): (pharate adult stage, immunohistochemistry) PMID:14724125
- fra (frazzled): (pupal stage P7, immunohistochemistry) PMID:22794263
